Organism: Macaca mulatta
Source: Gene Ontology annotations
Aspect: cellular component
Evidence codes: IBA biological aspect of ancestor; IEA electronic annotation

Genes annotated directly (3):
- ALCAM: colocalizes with, IEA
- CD6 (CD6 molecule): colocalizes with, IEA
- TRAT1: part of, IBA; IEA

Genes annotated directly: part of, IEA (6):
- SYK (spleen associated tyrosine kinase)
- ZAP70
- CD3D
- CD3E
- SKAP1 (src kinase associated phosphoprotein 1)
- APBB1IP (amyloid beta precursor protein binding family B member 1 interacting protein)

Further genes annotated to more specific terms (7):
- A0A5F8A9L9
- CD3G
- A0A5F8A7T3
- PTPN6 (protein tyrosine phosphatase non-receptor type 6)
- A0A1D5QMZ3
- A0A5F7ZXT0
- CD247 (CD247 molecule)

GO term: T cell receptor complex
A protein complex that contains a disulfide-linked heterodimer of T cell receptor (TCR) chains, which are members of the immunoglobulin superfamily, and mediates antigen recognition, ultimately resulting in T cell activation. The TCR heterodimer is associated with the CD3 complex, which consists of the nonpolymorphic polypeptides gamma, delta, epsilon, zeta, and, in some cases, eta (an RNA splice variant of zeta) or Fc epsilon chains.
Identifier: GO:0042101
Synonyms: T lymphocyte receptor complex; T-cell receptor complex; T-lymphocyte receptor complex; TCR complex
Parent terms: is a plasma membrane signaling receptor complex
Child terms with annotated genes: alpha-beta T cell receptor complex (9)
